Organism: Macaca mulatta
Source: Gene Ontology annotations
Aspect: molecular function
Evidence codes: IEA electronic annotation

Genes annotated directly: enables, IEA (9):
A0A5F8A4Z4 AK2 AK3 AK4 AK7 AK8 AK9 CMPK1 F7GWL3

Further genes annotated to more specific terms (27):
- UAP1 (UDP-N-acetylglucosamine pyrophosphorylase 1)
- NME7 (NME/NM23 family member 7)
- NME1 (NME/NM23 nucleoside diphosphate kinase 1)
- IP6K1 (inositol hexakisphosphate kinase 1)
- ITPKA (inositol-trisphosphate 3-kinase A)
- ITPKC (inositol-trisphosphate 3-kinase C)
- IP6K3 (inositol hexakisphosphate kinase 3)
- GUK1 (guanylate kinase 1)
- NME6 (NME/NM23 nucleoside diphosphate kinase 6)
- NME5 (NME/NM23 family member 5)
- CMPK2 (cytidine/uridine monophosphate kinase 2)
- AK1 (adenylate kinase 1)
- DTYMK (deoxythymidylate kinase)
- NME2 (NME/NM23 nucleoside diphosphate kinase 2)
- PPIP5K2 (diphosphoinositol pentakisphosphate kinase 2)
- DECR2 (2,4-dienoyl-CoA reductase 2)
- CASK (calcium/calmodulin dependent serine protein kinase)
- PPIP5K1 (diphosphoinositol pentakisphosphate kinase 1)
- AK5 (adenylate kinase 5)
- AK6 (adenylate kinase 6)
- IP6K2 (inositol hexakisphosphate kinase 2)
- NME9 (NME/NM23 family member 9)
- NME3 (NME/NM23 nucleoside diphosphate kinase 3)
- MPP1 (MAGUK p55 scaffold protein 1)
- NME4 (NME/NM23 nucleoside diphosphate kinase 4)
- PMVK (phosphomevalonate kinase)
- ITPKB (inositol-trisphosphate 3-kinase B)

GO term: phosphotransferase activity, phosphate group as acceptor
Catalysis of the transfer of a phosphorus-containing group from one compound (donor) to a phosphate group (acceptor).
Identifier: GO:0016776
Parent terms: is a transferase activity, transferring phosphorus-containing groups
Child terms with annotated genes: inositol-1,3,4,5,6-pentakisphosphate kinase activity (3); inositol hexakisphosphate kinase activity (8); diphosphoinositol pentakisphosphate kinase activity (5); nucleoside diphosphate kinase activity (18); phosphomevalonate kinase activity (1); nucleoside triphosphate adenylate kinase activity (3); deoxynucleoside phosphate kinase activity, ATP as phosphate donor (6); farnesyl diphosphate kinase activity (2); nucleoside monophosphate kinase activity (16); protein serine pyrophosphorylase activity (1)
